MTA1 (metastasis associated 1)
Homo sapiens, ChIP-Atlas target genes

Method: ChIP-seq peaks within 1 kb of the transcription start site, averaged over public experiments; at most 1,000 genes are listed

Genes ranked by mean peak score (1000):
RBM42 TBL3 TRIAP1 SSNA1 ANAPC2 TRMT61B CWC25 OXNAD1 DPH3 FANCD2 NUP153 NUP214 TMEM208 FBXL9P GTF2H3 EIF2B1 SPTLC1 NOC4L DDX51 CCDC86 RLF NDC80 METTL4 UQCC4 CFAP410
MRPL55 ADPGK ACOX3 TRMT44 IPO11 CCDC59 FAM149B1 ECD RNF139 PPIL4 RPS6KB2 KPTN PRKRIP1 DHX40 ZFAND2A MAPKAPK5 PWP1 AASDH TSN TSLIG2 TFPT PRPF31 DHDDS ATXN1L MAP3K7
GPAM MRM3 GLOD4 CHLSN POLR3F DZANK1 ZNF614 PINX1 SSU72 RAD18 MRPL2 KLC4 WDR4 C1D CHMP4B MAGOHB NFX1 THUMPD1 NPHP1 HAUS5 MRPL4 RRM1 DYNLT2 ERMARD RNF166
CTU2 FASTKD4 ABCF2 AP2B1 BCL2L2-PABPN1 BCL2L2 SF3B5 ZNF721 PIGG AP1G1 RNPS1 CENPW QTRT2 CCDC191 MTHFSD ZNF26 PPP2R3B MAGOH NOP9 DHRS1 CDK11B FDXR SNRPC SPHK2 RPL18
PGBD4 EMC7 UBR4 RPS8 AOPEP WDR53 FBXO45 EFTUD2 DNAAF19 RPL9 LIAS GTPBP10 PABIR1 BDP1 ZFPL1 CDCA5 FBXW7 SLC35B1 CDK11A PEF1 DUS2 DDX28 MED20 BYSL CCDC124
EXOSC9 RANBP2 COPS8 NUP155 CMTR1 ZNF576 IRGQ SERP1 EIF2A RPIA PAK1IP1 GAN C6orf52 CCNA2 TRMT5 SLC38A6 RTF2 DNAJB12 SUPV3L1 WDR74 POMZP3 NCBP2AS2 NCBP2 LDAH ZNG1B
ORMDL3 MFN2 NOLC1 CTDP1 PFAS MIA3 ATG5 ZNF268 RRP1 BOD1 SLC35E1 SRSF11 GPKOW LRRC40 SKIC2 PPWD1 NELFE CENPK NAF1 COQ7 ZC3H3 WFDC3 DNTTIP1 TDRD7 BLOC1S5
SLC35A4 APBB3 PRMT3 NAT10 TPR ODR4 RPL6 PTPN11 PIGU CHMP1B KIF15 KIAA1143 CWF19L1 EIF2S2 ATRIP SLC71A2 POLR1F SRRD HPS4 MED9 ZNRD2 WDR75 WHR1 DXO SETD3
CCNK GHITM RMDN3 DDX49 COPE IDH3B AP5S1 RANBP6 NRAS UBE4A SLC35F5 TAF11 ACAD9 LAMTOR5 CACTIN MMUT CENPQ SAP30BP RECQL5 HDAC6 ABT1 VCPKMT ADAR TBCK AIMP1
RABL3 GTF2E1 COMMD1 CCT4 VPS37A CNOT7 LANCL2 PSMB2 IFT172 RPLP2 ZNF805 TRMT2A RANBP1 STEEP1 CYP46A1 RNASEH1 PPIG ZNF263 ZNG1E ZNG1C PPP4R3A BRCA1 TBP PSMB1 SH2B1
ZNG1F AIRIM FDXACB1 CFAP68 TBCCD1 PURB ATP9B USP8 ZNF140 SLC25A53 BET1 ZNF133 NUFIP1 GPALPP1 BRMS1 TTI1 RPRD1B NUP42 NDUFV1 USP14 DNAJB11 LOC102724594 U2AF1 MED27 NPAS4
WASHC5 SPACA9 NSMCE2 AK8 UBAP2 RBM18 MRRF SPSB3 ZC3H18 SKIC8 TUFM THOC1 UBQLN1 SLC9B1 MECR SPRYD4 USP20 C9orf78 TMEM183A TRAK2 STRADB ING4 SLC71A3P ICE1 SECISBP2
DNAJC30 BUD23 COX18 ANAPC10 ABCE1 DDX19A SIKE1 CLPTM1L PEX10 NELFA TTLL5 ERG28 TRUB1 CDADC1 TUBGCP6 SLC25A16 PELP1 RFC1 TTC1 DRC8 SRPRA CHMP4A KLHDC4 MIB2 NOL10
ZGRF1 LARP7 UTP15 ANKRA2 SMPD4 MZT2B NUP133 POLA1 CACYBP APTX ANKS1A MZT2A FBXW9 RPL23 MED6 ZNF2 FBXL19 FAU ATAD3A FAM156B FAM156A ZNF181 TMEM230 PSME3 XAB2
RPUSD2 METTL1 EEF1AKMT3 STX18 ZNF426 OTUD6B GTF3C2 SESN1 POLR2K EMC4 GALK2 CEP57L1 WDHD1 SOCS4 RRP1B HSF2BP FBXL18 ICE2 SCAF11 PRPF6 USP42 MRPS17 IQSEC3 NXF1 TOMM6
EDC3 TMEM203 NDOR1 RPL8 DCAF1 SCFD2 STK16 GLB1L POLR1H PLAA IFT74 SNAPC5 ELP1 ABITRAM PSTK MDN1 MBIP SNF8 CNOT1 NAA40 PRC1 ATAD3B NDUFB6 CCDC174 ZCCHC9
PUM3 EDF1 ARHGEF7 PPAN-P2RY11 PPAN ATG7 KLHL7 FBXW2 OAZ3 MRPL9 USP16 RAB14 GSN ANKRD17 PDHA1 RPL24 N4BP1 SPTY2D1 SIVA1 CFAP263 OGDH FAF1 KLHL12 CENPBD1P FAHD2A
CCNT1 THAP4 ATG4B NGDN XKR7 ZNF180 MUL1 PRR3 GNL1 SMU1 TBC1D22A ALS2 CLPB VPS4B ERCC5 RNF141 NDUFA10 PISD SIRT2 NFKBIB SEC13 PKN2 TMEM237 NHP2 SENP2
METTL25B ISG20L2 SAMTOR TMEM147 BLTP1 ZNF830 CCT6B GUF1 SSBP1 ERLIN2 TPD52L2 HNRNPA3 FCF1 AREL1 PHF5A ACO2 LSM2 SKP2 LMBRD2 NRDC RALBP1 LAPTM4A RFT1 EPRS1 FEM1A
GPSM3 RCE1 PRRT1 PPT2 TAF9 RAD17 AK6 MTF2 TM9SF4 LRRC57 HAUS2 OSBPL8 ZNF501 XRCC2 ZNF304 GUK1 CBX3 GOLGA1 TPT1 IQCC ZC3H13 PDCD7 PROSER1 NHLRC3 RPL23A
HNRNPA2B1 MCF2L2 P4HA1 SEC31A METTL13 CAAP1 CAMLG HINT3 PHF7 BAP1 UCHL5 RO60 DNTTIP2 NCOA3 SDE2 RPS2 UBA52 CCNH TIPARP GZF1 ZNF337 ZNF653 EXO1 FAM76B CEP57
ZCRB1 PPHLN1 POT1 NCAPH2 LMF2 MAP2K1 SELENOK PRRC2A ATP6V0B XRN1 ZNF367 ZNF706 STX16 MCM6 SACK1D PPP1R12B NBR1 DARS2 CENPL TMEM9B CCAR2 GTF3C4 DDX31 ATXN2L CDK5RAP2
ROMO1 NFS1 ELOC TRMT10C METTL23 JMJD6 THEM4 ZNF460 ELP5 CTDNEP1 NARS1 GAR1 NIPA2 ATG16L1 MRPS14 GBA1 HPS5 GTF2H1 ZNF79 RBM22 YJU2B ISY1-RAB43 ISY1 RPS3 ENDOV
NRL DCAF11 CLN5 RBM8A FUNDC2 FTSJ1 RPL31 PPP1CB UFD1 CDC45 KDM5A CCDC77 LONP1 CATSPERD OSBP ZNF23 PARP2 ZNF444 SLC25A3 HNRNPL PAXBP1 MALSU1 C1orf74 KMT2A ZNF555
VAMP3 NSUN6 FAM227B DTWD1 POLB C8orf33 TTLL4 KCTD18 BCAS2 CCDC150 PRMT9 RNH1 KBTBD6 XPNPEP3 ST13 BBLN SGTA GATAD2A CCNT2 ANKRD54 RAB8B IARS1 MKS1 METTL14 ISCU
UMPS SENP5 MORF4L1 GSTA4 LCLAT1 HBS1L RECQL4 LRRC14 CSTF1 AURKA ABCC6 TFIP11 TIMM13 TMEM181 CCAR1 SMIM30 GPHRA RPS29 MRPS18B FMC1-LUC7L2 FMC1 MIPOL1 COPS7B LRRC59 DUS4L-BCAP29
DUS4L COG5 ZBTB14 WTAP SOD2 AJUBA RBBP5 HTR5A RNMT MIMS1 SLC35B4 WDR18 GID4 ATPAF2 RAB11B TRMT10A MTTP BBS5 RPA2 MMGT1 NME1-NME2 NME1 ZNF628 RWDD1 MIS18BP1
RBM15B DYNC2I2 HECTD1 ZNF778 YIPF2 TIMM29 TIMM17A CIAO3 TSFM HIRIP3 CTCF TRIM52 THAP9 HDDC2 WDR43 MTFR2 MRPS21 USPL1 HMGB1 SLC25A36 DYNC2LI1 DDX19B PFDN4 SPATA7 USP32
SRFBP1 GMPPB UBR2 PGAM5 TMX2 MED19 TIMM44 EEA1 BOD1L1 THAP7 RPS19 TOR1AIP1 PCM1 MDM4 CPPED1 TMEM248 TRIP4 FAM135A ZNF77 ZNF331 HIBADH RTF1 BAG6 ZBTB43 SLC39A10
SCAF1 BRAF PEX12 UQCRFS1 PSKH1 TMEM231 RNF187 ZNF165 PACRGL SNX8 ZCCHC7 POLR3E LYST MZF1 ZZEF1 CYB5D2 FBRS PNPLA4 ING5 ENOSF1 KAT5 LARP1 PAFAH2 ADPRS CASC3
PHF1 TRAP1 USP36 CCDC88A TMEM106B UTP11 CYCS KANSL3 INTS12 GSTCD MIA2 CPLX2 UBR7 GON7 ZNF593 C1orf232 MTRNR2L2 ABCF1 PEX3 MED23 ADAT2 SARAF SCG3 NUF2 PDE7A
AVPI1 UQCC6 ZNF436 RING1 PET117 KAT14 DHX33 EBAG9 LOC100287896 LIPT2 KLC1 SLC44A1 SBDS LRRC8A KYAT1 COQ9 CIAPIN1 RPS7 RPS13 TIPIN LEMD3 LMBR1 HAUS7 MTRNR2L8 CRKL
DIABLO RHEB GMCL1 BRD7 MTX2 CAND1 TMEM128 COX7A2L B3GALNT2 UNK SLC25A19 DPY19L4 AP3S2 GTF3C3 TUT7 BCAP29 PRAME MARCHF5 CPEB3 ARIH1 METTL9 UBE2Q1 DCP1A PRRC2B SEC16A
C9orf163 RPN1 ESCO1 CHGB DCTN2 PATL1 DTD2 ZNF789 PARD6A KIF2A BCL10 ACD DDX23 TMEM127 CIAO1 COX5A TXLNG SF3B2 C19orf48P RTRAF FMNL2 CLTC MVK NHLRC1 FBXO4
TMEM71 PHF20L1 ZC3H6 C11orf65 ZFYVE28 USP4 NME6 EIF2D CFAP99 NRSN2 DEPDC1B FAM174A BLCAP TMEM242 PSEN2 RGL1 STEAP2 TNKS CLINT1 RAB37 CALR TCTN3 C5orf15 CTNNB1 ESYT2
SF3A3 YTHDF2 SLC71A1 ZNF335 TRIB1 PPP6C BICD2 PRMT2 HEMK2 PTPN4 GOSR2 ZSCAN21 UBE2I FCSK COMMD2 LRRC37A3 KCTD7 SLC35A5 ATP5F1E ATG3 U2SURP FRA10AC1 WASHC2C FDPS CDK5RAP1
ZNF266 PLS1 ADAT1 MRPS23 ASCC3 C2orf69 MICOS13 HSD11B1L PLEKHM3 H4C12 BACC1 ABCD3 IST1 TRIM37 GCC1 APPBP2 PTGES3 PITHD1 NDUFS3 KXD1 KBTBD4 CERCAM WDPCP NDUFS7 MDH1
H2BC18 POFUT4 FRMD3 NEK1 SLC45A4 ANKRD12 SF3A1 CCDC157 HUS1 EIF3C TRAPPC9 PSMG2 NOTCH2NLC CEP76 ZDHHC3 RNF138 EXOSC7 DDX18 ARL1 PPM1D CYP51A1 ATP7B ALG11 AGMAT MORN2
DHX57 MOB4 AGT AURKAIP1 RAPGEF6 NUDT3 DNAH14 RGPD8 RGPD5 VAMP5 PSMD9 HPD XPO4 CCDC107 PPM1H CDC73 CEP350 PRMT5 TIGD1 EIF4E2 DNAJA3 ZNF891 ZNF10 HEATR5A ZNF668
ZNF646 TIGD6 SMARCD2 HMGXB3 SOS1 RGPD6 EIF3CL VWDE GTF2B TARBP2 GTF2H2C FAM117B STAT3 DDX39B FOXJ3 ZFYVE1 SEC23A SPATC1L WDR36 PKP4 ARPC5 KCNK5 ZKSCAN2 POLR2J3 SFT2D3
